# GOBP_PYRIMIDINE_DEOXYRIBONUCLEOTIDE_CATABOLIC_PROCESS

Organism: Homo sapiens
Source: MSigDB 2026.2.Hs, GO biological process

pyrimidine deoxyribonucleotide catabolic process

Members (21):
CDA, DCTPP1, DPYD, DPYS, DUT, LINC03106, MBD4, NEIL1, NEIL2, NT5C, NT5C3A, NT5M, NTHL1, OGG1, SMUG1, TDG, TYMP, UNG, UPB1, UPP1, UPP2

Exact source: GO:0009223
